microRNA set: GO0048739 cardiac muscle fiber development
Species: Homo sapiens
Database: miEAA, miRWalk GO mature

microRNAs (48):
hsa-miR-101-3p, hsa-miR-106a-5p, hsa-miR-106b-5p, hsa-miR-107, hsa-miR-125a-5p, hsa-miR-126-3p, hsa-miR-133a-3p, hsa-miR-134-5p, hsa-miR-140-5p, hsa-miR-145-5p, hsa-miR-147a, hsa-miR-150-5p, hsa-miR-15a-5p, hsa-miR-15b-5p, hsa-miR-16-5p, hsa-miR-17-5p, hsa-miR-195-5p, hsa-miR-200b-3p, hsa-miR-200c-3p, hsa-miR-205-5p, hsa-miR-20a-5p, hsa-miR-20b-5p, hsa-miR-21-5p, hsa-miR-26a-5p, hsa-miR-26b-5p,
hsa-miR-296-3p, hsa-miR-29b-3p, hsa-miR-29c-3p, hsa-miR-302d-3p, hsa-miR-330-3p, hsa-miR-335-5p, hsa-miR-342-3p, hsa-miR-34a-5p, hsa-miR-34b-3p, hsa-miR-34b-5p, hsa-miR-361-5p, hsa-miR-372-3p, hsa-miR-373-3p, hsa-miR-375-3p, hsa-miR-378a-3p, hsa-miR-383-5p, hsa-miR-424-5p, hsa-miR-503-5p, hsa-miR-504-5p, hsa-miR-520g-3p, hsa-miR-520h, hsa-miR-9-5p, hsa-miR-93-5p
